polar microtubule
Danio rerio, Gene Ontology annotations

Any of the spindle microtubules that come from each pole and overlap at the spindle midzone. This interdigitating structure consisting of antiparallel microtubules is responsible for pushing the poles of the spindle apart.

Identifier: GO:0005827
Synonyms: pole-to-pole microtubule
Parent terms: is a spindle microtubule; part of spindle pole
Aspect: cellular component
Evidence codes: ISS sequence or structural similarity

Genes annotated directly (1):
- klhl21 (kelch like family member 21): located in, ISS
